negative regulation of triglyceride metabolic process (GO:0090209)
Homo sapiens, miEAA, GO Annotations mature

microRNAs (1):
hsa-miR-192-5p
